sepsisinduced
Homo sapiens, Harmonizome dataset GeneRIF Biological Term Annotations

Set type: biological term
Association: gene-biological term associations from literature-supported statements describing functions of genes
Measurement: association by literature curation

Genes (17):
- CX3CR1 (C-X3-C motif chemokine receptor 1)
- SERPINE1 (serpin family E member 1)
- IL2RA (interleukin 2 receptor subunit alpha)
- STAT1 (signal transducer and activator of transcription 1)
- IRF1 (interferon regulatory factor 1)
- ELANE (elastase, neutrophil expressed)
- NFKB1 (nuclear factor kappa B subunit 1)
- TRAF6 (TNF receptor associated factor 6)
- PLG (plasminogen)
- TFPI (tissue factor pathway inhibitor)
- F3 (coagulation factor III, tissue factor)
- LBP (lipopolysaccharide binding protein)
- SELP (selectin P)
- CD4 (CD4 molecule)
- ADAMTS13 (ADAM metallopeptidase with thrombospondin type 1 motif 13)
- IRAK3 (interleukin 1 receptor associated kinase 3)
- IL10 (interleukin 10)
